Organism: Homo sapiens
Source: miEAA, KEGG mature

microRNAs (577):
hsa-miR-7705 hsa-miR-5691 hsa-miR-148b-5p hsa-miR-1224-3p hsa-miR-1247-5p hsa-miR-510-3p hsa-miR-1246 hsa-miR-8084 hsa-miR-377-5p hsa-miR-4778-3p hsa-miR-548u hsa-miR-587 hsa-miR-6510-3p hsa-miR-6854-5p hsa-miR-381-3p hsa-miR-4674 hsa-miR-185-5p hsa-miR-376c-3p hsa-miR-4787-5p hsa-miR-497-5p hsa-miR-7156-5p hsa-miR-8052 hsa-miR-4298 hsa-miR-6820-3p hsa-miR-3667-3p
hsa-miR-655-3p hsa-miR-30a-3p hsa-miR-133a-3p hsa-miR-1200 hsa-miR-758-3p hsa-miR-27a-3p hsa-miR-5192 hsa-miR-6506-5p hsa-miR-4438 hsa-miR-612 hsa-miR-143-3p hsa-miR-4310 hsa-miR-2115-5p hsa-miR-603 hsa-let-7f-1-3p hsa-miR-6503-3p hsa-miR-8485 hsa-miR-4756-5p hsa-miR-130b-3p hsa-miR-498-5p hsa-miR-181a-5p hsa-miR-5583-5p hsa-miR-328-5p hsa-miR-656-3p hsa-miR-6753-5p
hsa-miR-6778-3p hsa-miR-153-5p hsa-miR-7703 hsa-miR-525-3p hsa-miR-15b-5p hsa-miR-7-5p hsa-miR-6804-3p hsa-miR-3174 hsa-miR-4693-5p hsa-miR-3150a-3p hsa-miR-1247-3p hsa-miR-218-2-3p hsa-miR-3606-5p hsa-miR-212-5p hsa-miR-6894-5p hsa-miR-5584-3p hsa-miR-5585-3p hsa-miR-6805-3p hsa-miR-329-5p hsa-miR-17-5p hsa-miR-8073 hsa-miR-518a-5p hsa-miR-519b-5p hsa-miR-155-5p hsa-miR-4252
hsa-miR-4437 hsa-let-7e-5p hsa-miR-24-3p hsa-miR-4430 hsa-miR-6744-3p hsa-miR-6851-5p hsa-miR-4679 hsa-miR-3941 hsa-miR-6791-3p hsa-miR-503-5p hsa-miR-221-5p hsa-miR-5694 hsa-miR-4695-5p hsa-miR-3191-5p hsa-miR-6829-3p hsa-miR-6799-5p hsa-miR-6512-3p hsa-miR-5197-5p hsa-miR-4707-5p hsa-miR-4638-5p hsa-miR-3614-5p hsa-miR-488-5p hsa-miR-4725-3p hsa-miR-4436b-5p hsa-let-7b-3p
hsa-miR-4762-5p hsa-miR-3611 hsa-miR-4500 hsa-miR-3613-3p hsa-miR-4748 hsa-miR-4451 hsa-miR-519d-3p hsa-miR-5087 hsa-miR-6811-5p hsa-miR-4511 hsa-miR-4288 hsa-miR-6768-3p hsa-miR-520h hsa-miR-5001-3p hsa-miR-4777-5p hsa-miR-122-5p hsa-miR-1255a hsa-miR-6077 hsa-miR-3944-5p hsa-miR-4269 hsa-miR-6808-5p hsa-miR-4694-3p hsa-miR-6842-5p hsa-miR-4645-3p hsa-miR-619-5p
hsa-miR-208b-5p hsa-miR-4484 hsa-miR-365a-5p hsa-miR-4270 hsa-miR-98-3p hsa-miR-876-5p hsa-miR-4458 hsa-miR-6760-5p hsa-miR-3976 hsa-miR-3665 hsa-miR-4646-5p hsa-miR-34a-5p hsa-miR-500a-3p hsa-miR-3185 hsa-miR-4464 hsa-let-7a-3p hsa-miR-8069 hsa-miR-373-5p hsa-miR-3925-3p hsa-miR-5699-5p hsa-miR-7157-5p hsa-miR-3135b hsa-miR-193b-5p hsa-miR-5572 hsa-miR-204-5p
hsa-miR-4446-5p hsa-miR-4666a-3p hsa-miR-4259 hsa-miR-7977 hsa-miR-4294 hsa-miR-5007-5p hsa-miR-6792-3p hsa-miR-103b hsa-miR-4757-5p hsa-miR-4739 hsa-miR-4643 hsa-miR-142-3p hsa-miR-124-3p hsa-miR-200b-3p hsa-miR-107 hsa-miR-5587-3p hsa-miR-372-5p hsa-miR-6867-5p hsa-miR-335-5p hsa-miR-504-3p hsa-miR-544b hsa-miR-363-5p hsa-miR-4287 hsa-miR-6791-5p hsa-miR-939-3p
hsa-miR-599 hsa-miR-608 hsa-miR-4280 hsa-miR-7113-3p hsa-miR-8087 hsa-miR-98-5p hsa-miR-526b-3p hsa-miR-890 hsa-miR-7704 hsa-miR-513b-5p hsa-miR-1231 hsa-miR-135a-3p hsa-miR-4282 hsa-miR-27b-3p hsa-miR-132-3p hsa-miR-30d-3p hsa-miR-148a-5p hsa-miR-6874-3p hsa-miR-6836-3p hsa-miR-6810-5p hsa-miR-1205 hsa-miR-93-3p hsa-miR-526a-5p hsa-miR-1304-3p hsa-miR-3187-5p
hsa-miR-4999-5p hsa-miR-522-5p hsa-let-7b-5p hsa-miR-4704-5p hsa-miR-6499-3p hsa-miR-16-5p hsa-miR-208a-5p hsa-miR-892a hsa-miR-4768-3p hsa-miR-4753-3p hsa-miR-6800-3p hsa-miR-99a-3p hsa-miR-632 hsa-miR-4712-3p hsa-miR-5194 hsa-miR-4314 hsa-miR-3170 hsa-miR-518e-5p hsa-miR-4477a hsa-miR-6890-5p hsa-miR-424-5p hsa-miR-650 hsa-miR-6833-3p hsa-miR-218-5p hsa-miR-200c-5p
hsa-miR-6831-5p hsa-miR-6509-3p hsa-miR-1914-3p hsa-miR-4260 hsa-miR-4667-3p hsa-miR-187-5p hsa-miR-188-5p hsa-miR-616-5p hsa-miR-6857-3p hsa-miR-4789-5p hsa-miR-1245a hsa-miR-510-5p hsa-miR-345-5p hsa-miR-7161-5p hsa-miR-6888-5p hsa-miR-1470 hsa-miR-6513-3p hsa-miR-511-3p hsa-miR-128-3p hsa-miR-544a hsa-miR-99b-3p hsa-miR-4318 hsa-miR-4755-5p hsa-miR-1302 hsa-miR-524-3p
hsa-miR-1275 hsa-miR-106a-5p hsa-miR-940 hsa-miR-4758-3p hsa-miR-7110-5p hsa-miR-6715b-5p hsa-miR-4468 hsa-miR-6763-3p hsa-miR-627-3p hsa-let-7a-5p hsa-miR-3136-5p hsa-miR-6888-3p hsa-miR-6803-5p hsa-miR-558 hsa-miR-6500-3p hsa-miR-892c-3p hsa-miR-6877-3p hsa-miR-196a-5p hsa-miR-3148 hsa-miR-6867-3p hsa-miR-4677-3p hsa-miR-623 hsa-miR-300 hsa-miR-223-5p hsa-miR-6819-3p
hsa-miR-4705 hsa-miR-516b-3p hsa-miR-615-5p hsa-miR-1290 hsa-miR-190a-3p hsa-miR-1277-5p hsa-miR-507 hsa-miR-3162-5p hsa-miR-646 hsa-miR-1287-3p hsa-miR-4708-3p hsa-miR-5698 hsa-miR-6795-5p hsa-miR-6872-3p hsa-miR-516a-3p hsa-miR-3927-3p hsa-miR-6511b-5p hsa-miR-103a-3p hsa-miR-6880-5p hsa-miR-3142 hsa-miR-6869-5p hsa-miR-147a hsa-miR-365b-5p hsa-miR-519c-5p hsa-let-7i-5p
hsa-miR-182-3p hsa-miR-6860 hsa-miR-3120-5p hsa-miR-527 hsa-miR-30e-3p hsa-miR-548e-5p hsa-miR-6754-5p hsa-miR-657 hsa-miR-4768-5p hsa-miR-574-5p hsa-miR-4666a-5p hsa-miR-6749-3p hsa-miR-8079 hsa-miR-3135a hsa-miR-450b-5p hsa-miR-502-3p hsa-miR-195-5p hsa-miR-3189-5p hsa-miR-4292 hsa-miR-4692 hsa-miR-523-5p hsa-miR-129-5p hsa-miR-4433a-3p hsa-miR-3672 hsa-miR-4439
hsa-miR-8066 hsa-miR-571 hsa-miR-1972 hsa-miR-6728-3p hsa-miR-4722-5p hsa-miR-374c-5p hsa-miR-766-3p hsa-miR-6720-5p hsa-miR-455-3p hsa-miR-3689d hsa-miR-6734-3p hsa-miR-4441 hsa-miR-3129-3p hsa-miR-8055 hsa-miR-3679-3p hsa-miR-518f-5p hsa-miR-6511a-5p hsa-miR-450a-2-3p hsa-miR-4487 hsa-miR-557 hsa-miR-4772-3p hsa-miR-4254 hsa-miR-6841-5p hsa-miR-4284 hsa-miR-6832-3p
hsa-miR-3128 hsa-miR-1227-3p hsa-miR-133b hsa-miR-578 hsa-miR-15a-5p hsa-miR-5011-5p hsa-miR-148b-3p hsa-miR-216b-5p hsa-miR-8064 hsa-miR-6752-5p hsa-miR-3605-5p hsa-miR-6838-5p hsa-miR-3192-5p hsa-miR-30a-5p hsa-miR-652-3p hsa-miR-26b-5p hsa-let-7g-5p hsa-miR-661 hsa-miR-323a-3p hsa-miR-106b-5p hsa-miR-6738-5p hsa-miR-6847-3p hsa-miR-7162-5p hsa-miR-4522 hsa-miR-4695-3p
hsa-miR-5693 hsa-miR-152-5p hsa-miR-4291 hsa-miR-204-3p hsa-miR-1260b hsa-miR-4524a-5p hsa-miR-216a-3p hsa-miR-296-3p hsa-miR-6086 hsa-miR-7151-3p hsa-miR-3680-3p hsa-miR-513a-5p hsa-miR-943 hsa-miR-193b-3p hsa-miR-20b-5p hsa-miR-200a-3p hsa-miR-891a-3p hsa-miR-1250-3p hsa-miR-541-5p hsa-miR-8082 hsa-miR-5582-5p hsa-miR-5690 hsa-miR-4271 hsa-miR-3065-5p hsa-miR-6830-3p
hsa-miR-518d-5p hsa-miR-7847-3p hsa-miR-5088-3p hsa-miR-548an hsa-miR-7113-5p hsa-miR-5589-3p hsa-miR-519a-5p hsa-miR-484 hsa-miR-568 hsa-miR-1910-3p hsa-miR-4796-3p hsa-miR-3199 hsa-let-7c-5p hsa-miR-4715-3p hsa-miR-4777-3p hsa-miR-2110 hsa-miR-520g-3p hsa-miR-134-5p hsa-miR-371b-5p hsa-miR-3149 hsa-miR-1265 hsa-miR-433-3p hsa-miR-488-3p hsa-miR-34b-3p hsa-miR-597-3p
hsa-miR-1307-3p hsa-miR-4281 hsa-miR-3612 hsa-miR-6813-3p hsa-miR-6890-3p hsa-miR-1285-3p hsa-miR-1255b-5p hsa-miR-203a-3p hsa-miR-186-5p hsa-miR-23a-5p hsa-miR-548ah-5p hsa-miR-6780b-5p hsa-miR-532-5p hsa-miR-6796-3p hsa-miR-6840-3p hsa-miR-4676-3p hsa-miR-2117 hsa-miR-329-3p hsa-miR-513a-3p hsa-miR-873-5p hsa-miR-340-5p hsa-miR-520g-5p hsa-miR-3161 hsa-miR-5193 hsa-miR-4324
hsa-miR-4685-3p hsa-miR-3692-3p hsa-miR-216a-5p hsa-miR-6887-5p hsa-miR-4455 hsa-miR-1-3p hsa-miR-221-3p hsa-miR-340-3p hsa-miR-3158-5p hsa-miR-96-5p hsa-miR-1292-3p hsa-miR-6760-3p hsa-miR-3194-3p hsa-miR-6741-3p hsa-miR-6857-5p hsa-miR-23b-5p hsa-miR-6855-5p hsa-miR-6878-3p hsa-miR-143-5p hsa-miR-2467-3p hsa-miR-141-3p hsa-miR-4770 hsa-miR-501-3p hsa-miR-6088 hsa-miR-873-3p
hsa-miR-196a-3p hsa-miR-20a-5p hsa-miR-93-5p hsa-miR-1229-3p hsa-miR-4764-5p hsa-miR-409-3p hsa-miR-371a-5p hsa-miR-6793-3p hsa-miR-8057 hsa-miR-5006-3p hsa-miR-3164 hsa-miR-532-3p hsa-miR-3160-3p hsa-miR-5580-3p hsa-miR-494-3p hsa-let-7f-5p hsa-miR-4793-3p hsa-miR-429 hsa-miR-25-3p hsa-miR-6849-3p hsa-miR-4665-5p hsa-miR-3167 hsa-miR-1260a hsa-miR-4513 hsa-miR-6885-3p
hsa-miR-520c-5p hsa-miR-4644 hsa-miR-452-5p hsa-miR-4534 hsa-miR-1286 hsa-miR-1248 hsa-miR-4717-5p hsa-miR-6787-3p hsa-miR-1184 hsa-miR-6809-3p hsa-miR-6875-3p hsa-miR-4668-5p hsa-miR-6763-5p hsa-miR-7109-5p hsa-miR-6835-5p hsa-miR-8068 hsa-miR-508-5p hsa-miR-1321 hsa-miR-6864-3p hsa-miR-297 hsa-miR-921 hsa-miR-4651 hsa-miR-211-5p hsa-miR-3664-5p hsa-miR-660-3p
hsa-miR-181a-2-3p hsa-miR-145-5p hsa-miR-6885-5p hsa-miR-567 hsa-miR-6855-3p hsa-miR-141-5p hsa-miR-548aw hsa-miR-17-3p hsa-miR-4709-3p hsa-miR-4537 hsa-miR-3118 hsa-miR-6516-5p hsa-miR-197-3p hsa-miR-3609 hsa-miR-3133 hsa-miR-200c-3p hsa-miR-5189-5p hsa-miR-1245b-5p hsa-miR-6736-3p hsa-miR-4273 hsa-miR-362-3p hsa-miR-4635 hsa-miR-20a-3p hsa-miR-4524b-5p hsa-miR-4680-5p
hsa-miR-2392 hsa-miR-6866-3p hsa-miR-6751-5p hsa-miR-4708-5p hsa-miR-6808-3p hsa-miR-549a-3p hsa-miR-92a-3p hsa-miR-4326 hsa-miR-3652 hsa-let-7d-5p hsa-miR-378g hsa-miR-92b-3p hsa-miR-3681-3p hsa-miR-4306 hsa-miR-2355-5p hsa-miR-4691-5p hsa-miR-512-5p hsa-miR-6745 hsa-miR-4774-3p hsa-miR-101-3p hsa-miR-4514 hsa-miR-6893-5p hsa-miR-511-5p hsa-miR-3924 hsa-miR-130b-5p
hsa-miR-3690 hsa-miR-1909-5p

microRNA set: Metabolism of xenobiotics by cytochrome P450
